Organism: Mus musculus (genes given as human orthologs)
Source: Harmonizome dataset MPO Gene-Phenotype Associations
Set type: phenotype
Association: gene-phenotype associations from phenotyping studies of knockout mice
Measurement: association by various assays depending on phenotype

Genes (27):
- BBS5 (Bardet-Biedl syndrome 5)
- CDK5RAP2 (CDK5 regulatory subunit associated protein 2)
- CHSY1 (chondroitin sulfate synthase 1)
- DKK3 (dickkopf Wnt signaling pathway inhibitor 3)
- ELK4 (ETS transcription factor ELK4)
- ELMO1 (engulfment and cell motility 1)
- ENTPD1 (ectonucleoside triphosphate diphosphohydrolase 1)
- EPB41 (erythrocyte membrane protein band 4.1)
- FAM53B (family with sequence similarity 53 member B)
- FOXO3 (forkhead box O3)
- GALC (galactosylceramidase)
- IL2 (interleukin 2)
- ITGB3 (integrin subunit beta 3)
- KEL (Kell metallo-endopeptidase (Kell blood group))
- KIT (KIT proto-oncogene, receptor tyrosine kinase)
- KITLG (KIT ligand)
- KLF13 (KLF transcription factor 13)
- LCN2 (lipocalin 2)
- MGAT4B (alpha-1,3-mannosyl-glycoprotein 4-beta-N-acetylglucosaminyltransferase B)
- MINDY1 (MINDY lysine 48 deubiquitinase 1)
- MYO1C (myosin IC)
- MYSM1 (Myb like, SWIRM and MPN domains 1)
- NPTN (neuroplastin)
- PRKG1 (protein kinase cGMP-dependent 1)
- SKIDA1 (SKI/DACH domain containing 1)
- STK16 (serine/threonine kinase 16)
- USP3 (ubiquitin specific peptidase 3)

Set: increased mean corpuscular hemoglobin
greater than the average levels of hemoglobin contained in an erythrocyte (Mammalian Phenotype Ontology, MP_0005561)
Link: http://www.informatics.jax.org/searches/Phat.cgi?id=MP:0005561
